Organism: Homo sapiens
Source: Gene Ontology annotations
Aspect: biological process
Evidence codes: IBA biological aspect of ancestor; IDA direct assay; TAS traceable author statement

Genes annotated directly (2):
- BCHE (butyrylcholinesterase): involved in, IBA
- ACHE (acetylcholinesterase (Yt blood group)): involved in, IDA PMID:1517212; TAS; IBA

Further genes annotated to more specific terms (1):
COLQ

GO term: acetylcholine catabolic process
The chemical reactions and pathways resulting in the breakdown of acetylcholine, the acetic acid ester of the organic base choline.
Identifier: GO:0006581
Synonyms: acetylcholine breakdown; acetylcholine catabolism; acetylcholine degradation
Parent terms: is a acetylcholine metabolic process; is a catabolic process
Child terms with annotated genes: acetylcholine catabolic process in synaptic cleft (2)
